Organism: Homo sapiens
Source: MSigDB 2026.2.Hs, Human Phenotype Ontology

Members (41):
ADGRV1, ASAH1, ATP7A, BMP1, COL2A1, COL9A3, CPA6, CSGALNACT1, DPYSL5, DYM, DYSF, ECEL1, EXT1, EXT2, EZH2, FBN2, FGF13, FILIP1, FLNA, FLNC, GABRA1, GABRD, GABRG2, GPC6, GTPBP1,
GTPBP2, HCN1, HGD, MAP3K7, MYOT, PCDH19, PRRT2, SCN1A, SCN1B, SCN2A, SCN9A, SLC13A1, SLC32A1, STX1B, TOR1A, VCP

Gene set: HP_LIMITATION_OF_KNEE_MOBILITY
Limitation of knee mobility. An abnormal limitation of knee joint mobility. [https://orcid.org/0000-0002-0736-9199]
Exact source: HP:0010501
